RET
Homo sapiens, Harmonizome dataset PhosphoSitePlus Substrates of Kinases

ret proto-oncogene. This gene, a member of the cadherin superfamily, encodes one of the receptor tyrosine kinases, which are cell-surface molecules that transduce signals for cell growth and differentiation. This gene plays a crucial role in neural crest development, and it can undergo oncogenic activation in vivo and in vitro by cytogenetic rearrangement. Mutations in this gene are associated with the disorders multiple endocrine neoplasia, type IIA, multiple endocrine neoplasia, type IIB, Hirschsprung disease, and medullary thyroid carcinoma. Two transcript variants encoding different isoforms have been found for this gene. Additional transcript variants have been described but their biological validity has not been confirmed. [provided by RefSeq, Jul 2008] (NCBI Entrez Gene Database, 5979)

Link: http://www.ncbi.nlm.nih.gov/gene/5979
Set type: kinase
Association: substrate-kinase associations from low-throughput or high-throughput phosphoproteomics data
Measurement: association by data aggregation

Genes (15):
- STAT3 (signal transducer and activator of transcription 3)
- RET (ret proto-oncogene)
- PDPK1 (3-phosphoinositide dependent protein kinase 1)
- AFAP1L2 (actin filament associated protein 1 like 2)
- ATF4 (activating transcription factor 4)
- PIK3R1 (phosphoinositide-3-kinase regulatory subunit 1)
- PTK2 (protein tyrosine kinase 2)
- MAPK3 (mitogen-activated protein kinase 3)
- DOK1 (docking protein 1)
- MAPK1 (mitogen-activated protein kinase 1)
- MAPK8 (mitogen-activated protein kinase 8)
- MAPK14 (mitogen-activated protein kinase 14)
- PLCG1 (phospholipase C gamma 1)
- MAPK9 (mitogen-activated protein kinase 9)
- AKT1 (AKT serine/threonine kinase 1)
